Organism: Drosophila melanogaster
Source: FlyBase phenotype annotations (phenotypic class, or the anatomical structure affected)

Genes whose perturbation gives this phenotype (26):
- acj6 (abnormal chemosensory jump 6): acj6<6> (somatic clone) PMID:17276922
- AGO1 (Argonaute-1): AGO1<Q127X> (somatic clone) PMID:24474768
- Bap55 (Brahma associated protein 55kD): Bap55<LL05955> PMID:21284845
- brm (brahma): brm<2> PMID:21284845
- Dcr-1 (Dicer-1): Dcr-1<LL06357> (somatic clone); Dcr-1<Q1147X> (somatic clone) PMID:24474768
- dom (domino): dom<LL05537> PMID:21284845
- drl (derailed): drl<unspecified> (somatic clone) PMID:25378162; drl<unspecified> PMID:25378162
- drosha (drosha): drosha<ΔE859K> (somatic clone) PMID:24474768
- Dscam1 (Down syndrome cell adhesion molecule 1): Dscam1<05518> (cell autonomous, somatic clone) PMID:25653356; Dscam1<unspecified> (somatic clone) PMID:16474389; Dscam1<18> PMID:17581959
- E(Pc) (Enhancer of Polycomb): E(Pc)<1> PMID:21284845
- GlyRS (Glycyl-tRNA synthetase): GlyRS<team> (somatic clone) PMID:17529987; GlyRS<EX34> (somatic clone) PMID:17529987
- HDAC1 (Histone deacetylase 1): HDAC1<def24> (somatic clone) PMID:20660276; HDAC1<12-37> (somatic clone) PMID:20660276; HDAC1<303> (somatic clone) PMID:20660276
- lola (longitudinals lacking): lola<e76> (cell autonomous, somatic clone) PMID:17634136
- lwr (lesswright): lwr<13> (somatic clone) PMID:22699913
- meigo (medial glomeruli): meigo<1> (somatic clone) PMID:23624514
- pasha (partner of drosha): pasha<KO> (somatic clone) PMID:24474768
- pros (prospero): pros<38> (somatic clone) PMID:20660276
- Rab5 (Rab5): Rab5<2> (somatic clone) PMID:25312435
- Snr1 (Snf5-related 1): Snr1<01319> PMID:21284845
- Strip (Striatin interacting protein): Strip<dogi> (somatic clone) PMID:25312435; Strip<dogi> (somatic clone) PMID:26644129
- Sumo (Small ubiquitin like modifier): Sumo<ex77> PMID:22699913
- Tbcb (Tubulin-binding cofactor B): Tbcb<1> (cell autonomous, somatic clone) PMID:25653356
- Tbcd (Tubulin-binding cofactor D): Tbcd<1> (cell autonomous, somatic clone) PMID:25653356; Tbcd<1> (cell non-autonomous) PMID:25653356
- tko (technical knockout): tko<3> (adult stage, somatic clone, somatic clone) PMID:17529987
- tup (tailup): tup<1> PMID:17276922; tup<isl-1> (somatic clone) PMID:17276922
- velo (veloren): velo<e01260> (somatic clone) PMID:22699913; velo<LL05209> (somatic clone) PMID:22699913; velo<LL05207> (somatic clone) PMID:22699913

Phenotype: adult antennal lobe projection neuron DL1 adPN
Adult uniglomerular antennal lobe projection neuron from the ad neuroblast (ALad1) lineage whose dendrites mainly innervate antennal lobe glomerulus DL1. This is the first cell type to be generated post-embryonically by neuroblast ALad1 (Yu et al., 2010). The axons of these neurons innervate a small area at the ventroposterior edge of the lateral horn. There are around two of these per hemisphere and they fasciculate with the medial antennal lobe tract and they are cholinergic (Bates et al., 2020).
Identifier: FBbt:00067353
Synonyms: DL1 adPN; DL1_adPN; iACT (DL1); mALT (DL1); mAPT (DL1)
Parent terms: is a persistent antennal lobe projection neuron; is a secondary neuron; is a adult olfactory projection neuron; is a antennal lobe projection neuron to mushroom body; is a adult antennal lobe projection neuron to lateral horn; is a adult cholinergic neuron; is a adult uniglomerular antennal lobe projection neuron adPN
